Organism: Homo sapiens
Source: Enrichr library PFOCR Pathways 2023
Set type: genes read from a pathway figure of a published paper
Resource: https://pfocr.wikipathways.org/

Genes (10):
VASP, OCA2, PXN, ITGA4, GAN, RASGRP1, ITGAL, RAD1, CTNND1, CRK

Set: PMC4366044 F4
Study: PMC4366044
